Organism: Mus musculus
Source: miEAA, GO Annotations indirect mature

microRNAs (41):
mmu-miR-10a-5p mmu-miR-10b-5p mmu-miR-124-3p mmu-miR-145a-5p mmu-miR-146a-5p mmu-miR-149-5p mmu-miR-182-5p mmu-miR-190a-5p mmu-miR-1953 mmu-miR-1a-3p mmu-miR-206-3p mmu-miR-24-3p mmu-miR-27a-3p mmu-miR-27b-3p mmu-miR-298-5p mmu-miR-3057-3p mmu-miR-3082-5p mmu-miR-3090-3p mmu-miR-3100-5p mmu-miR-344b-3p mmu-miR-34b-5p mmu-miR-384-3p mmu-miR-425-5p mmu-miR-450b-3p mmu-miR-465a-5p
mmu-miR-465b-5p mmu-miR-465c-5p mmu-miR-466d-5p mmu-miR-466h-5p mmu-miR-466i-5p mmu-miR-466j mmu-miR-466k mmu-miR-466l-5p mmu-miR-466m-5p mmu-miR-5113 mmu-miR-653-5p mmu-miR-669m-5p mmu-miR-677-5p mmu-miR-712-5p mmu-miR-7b-5p mmu-miR-9-5p

microRNA set: retinoic acid receptor signaling pathway (GO:0048384)
